B cell antigen processing and presentation
Macaca mulatta, Gene Ontology annotations

The process in which a B cell expresses antigen (peptide or lipid) on its cell surface in association with an MHC protein complex.

Identifier: GO:0002450
Synonyms: B lymphocyte antigen processing and presentation; B-cell antigen processing and presentation; B-lymphocyte antigen processing and presentation
Parent terms: is a antigen processing and presentation; part of B cell mediated immunity
Aspect: biological process
Evidence codes: IEA electronic annotation

Genes annotated directly (1):
- FCER2 (Fc epsilon receptor II): involved in, IEA
